# Vaccinia virus Ankara sulfhydryl oxidase

Organism: Homo sapiens
Source: Enrichr library Virus-Host PPI P-HIPSTer 2020
Set type: human proteins that interact, or are predicted to interact, with a virus or viral protein
Resource: http://phipster.org/

Genes (53):
- EEF2K (eukaryotic elongation factor 2 kinase)
- FN1 (fibronectin 1)
- EP300 (EP300 lysine acetyltransferase)
- NPHP3 (nephrocystin 3)
- GRB2 (growth factor receptor bound protein 2)
- RAB5A (RAB5A, member RAS oncogene family)
- GNAI2 (G protein subunit alpha i2)
- ARL11 (ARF like GTPase 11)
- VARS1 (valyl-tRNA synthetase 1)
- ALB (albumin)
- BRCA1 (BRCA1 DNA repair associated)
- MSN (moesin)
- EZR (ezrin)
- KAT2A (lysine acetyltransferase 2A)
- UBC (ubiquitin C)
- DYNC1H1 (dynein cytoplasmic 1 heavy chain 1)
- TAP2 (transporter 2, ATP binding cassette subfamily B member)
- ARHGEF4 (Rho guanine nucleotide exchange factor 4)
- PALS1 (protein associated with LIN7 1, MAGUK p55 family member)
- YWHAE (tyrosine 3-monooxygenase/tryptophan 5-monooxygenase activation protein epsilon)
- APP (amyloid beta precursor protein)
- YWHAG (tyrosine 3-monooxygenase/tryptophan 5-monooxygenase activation protein gamma)
- RAD23B (RAD23 nucleotide excision repair protein B)
- GRK2 (G protein-coupled receptor kinase 2)
- HSPA4 (heat shock protein family A (Hsp70) member 4)
- SUMO2 (small ubiquitin like modifier 2)
- HDAC1 (histone deacetylase 1)
- CTNNB1 (catenin beta 1)
- YWHAZ (tyrosine 3-monooxygenase/tryptophan 5-monooxygenase activation protein zeta)
- CDK2 (cyclin dependent kinase 2)
- YWHAH (tyrosine 3-monooxygenase/tryptophan 5-monooxygenase activation protein eta)
- TRIM28 (tripartite motif containing 28)
- CECR2 (CECR2 histone acetyl-lysine reader)
- ESR1 (estrogen receptor 1)
- SRC (SRC proto-oncogene, non-receptor tyrosine kinase)
- ARF6 (ARF GTPase 6)
- BAG3 (BAG cochaperone 3)
- H2BC21 (H2B clustered histone 21)
- SFN (stratifin)
- ARL6 (ARF like GTPase 6)
- GFER (growth factor, augmenter of liver regeneration)
- ATM (ATM serine/threonine kinase)
- STAT1 (signal transducer and activator of transcription 1)
- YWHAQ (tyrosine 3-monooxygenase/tryptophan 5-monooxygenase activation protein theta)
- STAT3 (signal transducer and activator of transcription 3)
- HSPA5 (heat shock protein family A (Hsp70) member 5)
- ARL13A (ARF like GTPase 13A)
- TAF1 (TATA-box binding protein associated factor 1)
- UBD (ubiquitin like modifier D)
- ARL1 (ARF like GTPase 1)
- ARL2 (ARF like GTPase 2)
- ATP5F1B (ATP synthase F1 subunit beta)
- YWHAB (tyrosine 3-monooxygenase/tryptophan 5-monooxygenase activation protein beta)
